lipoprotein particle receptor binding
Xenopus laevis, Gene Ontology annotations

Binding to a lipoprotein particle receptor.

Identifier: GO:0070325
Parent terms: is a signaling receptor binding
Child terms with annotated genes: low-density lipoprotein particle receptor binding (1)
Aspect: molecular function
Evidence codes: IEA electronic annotation

Genes annotated directly (1):
- reln.L (reelin L homeolog): enables, IEA

Further genes annotated to more specific terms (1):
- lrpap1.L (LDL receptor related protein associated protein 1 L homeolog)
